lens fiber cell morphogenesis
Danio rerio, FishEnrichr library Phenotype GeneRIF

Set type: genes linked to the term through PubMed papers that mention both

Genes (12):
gdf6a, foxe3, hsp70.3, ddx39ab, pitx3, fgf19, egr1, itga5, fn1a, cdh1, cdh2, ptk2ab
